Organism: Homo sapiens
Source: Harmonizome dataset GeneSigDB Published Gene Signatures
Set type: PubMedID
Association: gene-PubMedID associations by PubMedID of publication reporting gene signature
Measurement: association by data aggregation

Genes (107):
TLR2, SP5, JUN, RPL22, CCN1, CDC42EP1, CFI, EMP2, PDGFA, OLFM4, ELL3, CITED4, ZNF12, RNF32, ZBTB12, CLCA4, ADRA2A, SOAT1, TRIM24, ACSM3, NRN1, AQP1, DDIT4, NR2E3, LAMB3,
SLCO3A1, PTPRD, SOX9, APP, HLA-DQA1, LGR5, WWP1, PACSIN3, PHLDA1, PRELP, RGCC, CDCA7, PSRC1, KIF12, FGFRL1, NAV1, TACC1, SORD, IMMP2L, SEMA7A, CFAP100, PLA2G5, IGFBP4, AQP4, PICALM,
SOCS2, GPER1, PLS3, FGFR4, CDK6, FSTL1, GAS6, LRIG1, SORCS2, ZNF503, ETS2, UTRN, CHMP4C, SLC30A2, ZC3H6, PTPRO, SCN2B, NOTCH1, SFXN3, ARID5B, KRT23, DBP, SYNE4, PRSS23, EPHB3,
PABPC1, HOOK1, CACHD1, TIA1, SOX6, CD44, WIPI1, ADORA1, RNF43, ARL4C, PDLIM2, HLA-DRB5, TNS3, HUNK, SHROOM1, RGMB, ASCL2, SLC23A3, DGKG, SLC14A1, ACOT1, SLC16A11, PIK3R1, DTX4, SLC12A2,
CRLF1, NKD1, SFPQ, PLEKHB1, ZNF341, TNFRSF19, SMARCD3

Gene list: 19269367-TableS1
Study: PMID:19269367
Link: http://genesigdb.org/genesigdb/signaturedetail.jsp?signatureId=19269367-TableS1
